Transcription factor: ZBTB47 (zinc finger and BTB domain containing 47)
Species: Homo sapiens
Database: ChEA3 tissue library, brain
Content: genes co-expressed with the factor in samples of this tissue

Co-expressed genes (300):
FKBP8, MINK1, TPPP, HCN2, SIRPA, COBL, TOM1L2, KCNJ9, THRA, ADORA1, MTSS2, MAPK8IP3, NFIX, TNK2, ARHGAP23, SEPTIN5, LMTK1, BRSK1, SLC6A1, MAP3K10, NDRG2, DGKZ, DLG4, SNPH, ITPK1,
CBX7, GRK2, ABCA2, B3GAT1, PACSIN1, PPP2R2C, JPH3, CLSTN1, FAIM2, KNDC1, FBXO41, PSD, MAPK8IP1, DNAJB2, PPP1R16B, DAAM2, KIFC2, NCDN, JPH4, CNTNAP1, FOXO4, ASPNAT, IQSEC3, LYNX1, CDK18,
IGSF8, KCNAB2, IQSEC2, STX1B, NCS1, RHOB, NDRG1, FAM107A, GIT1, MGLL, HR, ARHGEF4, FBXL16, PLEKHM2, PPP1R9B, CLIP2, ADGRB2, SLC6A17, SUN2, GAS7, CEP170B, GABBR1, ITM2C, SYNGR1, RP5-1187M17.10,
KIF5A, KIF1A, CPLX2, TLE5, LGI3, SRCIN1, MEF2D, FGF1, PIP5K1C, SCAMP5, SLC22A17, KCNJ10, PHYHIP, PDZD4, ZBTB4, IQSEC1, EEF1A2, TNS2, CAMTA2, BIN1, GNAO1, RUNDC3A, KLC2, NEURL1, APBB1,
ARHGEF25, RAP1GAP, DMTN, AC255361.1, ABTB1, NPTXR, SLC12A5, ZCCHC24, BCL2L2, DIRAS1, SLC8A2, PLEKHB1, PITPNM3, DNM1, ITPKB, FAM131B, TMEM151B, SYNPO, WBP2, UNC5A, GNG7, ARF3, RPH3A, SLC17A7, AGAP2,
ST6GALNAC6, SHISA4, MAP4, PSD2, MTURN, EVI5L, TP53INP2, AIFM3, JADE2, GPRC5B, SPRYD3, PPP2R5B, ATP1A1, ATP1A2, SEPTIN8, KIAA0513, NBL1, PRKAR1B, SLC6A7, MLLT6, NACC2, DLGAP3, TEF, ABR, ADAM11,
APLP1, CLSTN3, CAMK2A, SPOCK2, NGEF, RASGRF1, RAB11FIP4, PTK2B, PI4KA, CACNA1I, TNFSF12, KCNH3, LMTK3, DDN, SLC25A23, ADAP1, SHANK1, SEPTIN4, CTSF, NDRG4, KLF9, MAPRE3, GPR162, SPTBN2, PRNP,
CSRP1, CA11, TMCC2, ABHD8, AGAP3, SH3GLB2, KCNC3, AJM1, PNPLA6, GDI1, MYRF, NRXN2, GRIN1, RAPGEF3, DKK3, TTBK1, TOLLIP, OGDHL, PPFIA3, ATP1A3, NPTX1, ZER1, CALM3, RAP1GAP2, FAM163B,
DNAJC5, MCF2L, ASPHD1, CAMK2B, SYP, GABARAPL1, TUBB4A, SYT7, GOLGA7B, MAPK8IP2, TMEM59L, ATP2B2, CAMKK1, PRKCG, PLCH2, PPP1R12C, ALDOC, SNCB, C2orf72, NIPAL3, PEA15, TMEM151A, HPCAL4, SYN1, PNMA8B,
ATP6V1G2, PPP3R1, SV2A, INF2, SHISA7, SYN2, PLXNB3, ATP2A2, DCTN1, HIP1R, RNF112, EPHB6, PDE2A, RAPGEFL1, BSN, SCN1B, GAS2L1, TSPOAP1, CLIP3, CPE, SCN2B, CAMKK2, FXYD1, PTGDS, GRAMD1B,
ELFN2, CDH22, PTPA, RGS11, ROGDI, ADGRL1, EPB41L1, NSMF, RIMS3, NRGN, CD99L2, VIPR1, ARHGEF2, PRKCZ, BEGAIN, MAFK, RUSC2, SH3GL2, HDAC11, ATP1B2, PHLDB1, GABRD, SBF1, PRRT1, STXBP1,
CASKIN1, YPEL3, ANKH, ACAP3, ENO2, HPCA, STX1A, CBX6, S100A1, HID1, ACO2, MADD, TPCN1, PANX2, GRIN2C, VWA5B2, ATN1, CRY2, KCNIP2, RAB3A, B4GAT1, GRINA, ABCA3, MPRIP, ZNF365
